microRNA set: RHOU
Species: Homo sapiens
Database: miEAA, miRTarBase mature

microRNAs (3):
hsa-miR-374b-5p, hsa-miR-126-3p, hsa-miR-452-5p
